decreased Peyer's patch number
Mus musculus, Mouse Genome Informatics, Mammalian Phenotype annotations of single-gene genotypes

reduction in the number of the protruding lymphoid tissue located on the mucosa of the small intestine that is composed of densely packed B cell follicles

Identifier: MP:0008133
Synonyms: decreased number of Peyer's patches; reduced Peyer's patch number
Parent terms: is a abnormal Peyer's patch number

Genes whose perturbation gives this phenotype (25):
- Itga4 (integrin alpha 4): Itga4<tm1Mgin>/Itga4<tm1Mgin> PMID:16470243
- Sash3 (SAM and SH3 domain containing 3): Sash3<tm1Hlz>/Sash3<tm1Hlz> PMID:16227612
- Tnfsf11 (tumor necrosis factor (ligand) superfamily, member 11): Tnfsf11<tm1Ywc>/Tnfsf11<tm1Ywc> PMID:22836362
- Tgfb1 (transforming growth factor, beta 1): Tgfb1<tm1Doe>/Tgfb1<tm1Doe> PMID:1436033
- Rigi (RNA sensor RIG-I): Rigi<tm1Zgwg>/Rigi<tm1Zgwg> PMID:17893708
- Nkx2-3 (NK2 homeobox 3): Nkx2-3<tm1Hha>/Nkx2-3<tm1Hha> PMID:10790368; Nkx2-3<tm1Rph>/Nkx2-3<tm1Rph> PMID:10926756
- Tnfrsf1a (tumor necrosis factor receptor superfamily, member 1a): Tnfrsf1a<tm1Blt>/Tnfrsf1a<tm1Blt> PMID:9177215
- Gcsam (germinal center associated, signaling and motility): Gcsam<tm1.1Rsky>/Gcsam<tm1.1Rsky> PMID:16493007
- Ctnnb1 (catenin beta 1): Ctnnb1<tm1(Nfkbia)Rsu>/Ctnnb1<+> PMID:11585809
- Nfkbia (nuclear factor of kappa light polypeptide gene enhancer in B cells inhibitor, alpha): Nfkbia<tm1.1Smiy>/Nfkbia<tm1.1Smiy> PMID:21333553
- Nfkb1 (nuclear factor of kappa light polypeptide gene enhancer in B cells 1, p105): Nfkb1<tm1Bal>/Nfkb1<tm1Bal> PMID:12055593
- Bcl3 (B cell leukemia/lymphoma 3): Bcl3<tm1Rie>/Bcl3<tm1Rie> PMID:12055593
- Gfra1 (glial cell line derived neurotrophic factor family receptor alpha 1): Gfra1<tm1Rosl>/Gfra1<tm1Rosl> PMID:17322904
- Ighm (immunoglobulin heavy constant mu): Ighm<tm1.1(IGH-2)Cog>/Ighm<tm1.1(IGH-2)Cog> PMID:20133609
- Tox (thymocyte selection-associated high mobility group box): Tox<tm1.1Kay>/Tox<tm1.1Kay> PMID:20818394
- Relb (Relb proto-oncogene, NFKB subunit): Relb<Tg(H2-K1/GH1)106Bri>/Relb<+> PMID:12810685
- Tnfrsf11a (tumor necrosis factor receptor superfamily, member 11a, NFKB activator): Tnfrsf11a<tm1Imx>/Tnfrsf11a<tm1Imx> PMID:10500098
- Runx1 (runt related transcription factor 1): Runx1<tm3Itan>/Runx1<tm3Itan> PMID:21178013
- Cacnb4 (calcium channel, voltage-dependent, beta 4 subunit): Cacnb4<lh>/Cacnb4<lh> PMID:5037658
- Cxcl13 (C-X-C motif chemokine ligand 13): Cxcl13<tm1Cys>/Cxcl13<tm1Cys> PMID:10917533
- Cbfb (core binding factor beta): Cbfb<tm2Itan>/Cbfb<tm2Itan> PMID:21178013
- Fgl2 (fibrinogen-like protein 2): Fgl2<tm1Pam>/Fgl2<tm1Pam> PMID:18097026
- Ccr6 (C-C motif chemokine receptor 6): Ccr6<tm1(EGFP)Irw>/Ccr6<tm1(EGFP)Irw> PMID:17392163
- Tnf (tumor necrosis factor): Tnf<tm1Gkl>/Tnf<tm1Gkl> PMID:9177215; Tnf<tm1Gkl>/Tnf<tm1Gkl> PMID:15832287; Tnf<tm1Ljo>/Tnf<tm1Ljo> PMID:15832287; 2 more
- Sppl2a (signal peptide peptidase like 2A): Sppl2a<tm1Basc>/Sppl2a<tm1Basc> PMID:23267015
